microRNA set: Chromosome 3
Species: Rattus norvegicus
Database: miEAA, miRBase Chromosomes mature

microRNAs (35):
- rno-miR-103-2-5p
- rno-miR-103-3p
- rno-miR-10b-3p
- rno-miR-10b-5p
- rno-miR-124-3p
- rno-miR-124-5p
- rno-miR-126a-3p
- rno-miR-126a-5p
- rno-miR-126b
- rno-miR-129-2-3p
- rno-miR-129-5p
- rno-miR-130a-3p
- rno-miR-130a-5p
- rno-miR-147
- rno-miR-181a-2-3p
- rno-miR-181a-5p
- rno-miR-181b-2-3p
- rno-miR-181b-5p
- rno-miR-1b
- rno-miR-219a-2-3p
- rno-miR-219a-5p
- rno-miR-219b
- rno-miR-296-3p
- rno-miR-296-5p
- rno-miR-298-3p
- rno-miR-298-5p
- rno-miR-3590-3p
- rno-miR-3590-5p
- rno-miR-499-3p
- rno-miR-499-5p
- rno-miR-6216
- rno-miR-6334
- rno-miR-674-3p
- rno-miR-674-5p
- rno-miR-7578
